Set: OLA1
Species: Saccharomyces cerevisiae
Database: YeastEnrichr library PPI Hubs BioGRID 2018
Set type: interaction partners of the named gene

Genes (52):
ACS2, BFR1, BRE5, CDC28, COX20, DBP8, DHH1, ESA1, FAP7, GCN1, GIS2, HOG1, LSM1, MFT1, MSH2, MYO1, NAB2, NUP116, OLA1, PMP1, PRE1, PRP6, PUF3, RPN1, RPN10,
RPN11, RPT5, RRI2, RRP40, RVB1, RVB2, SAM50, SBP1, SEC2, SEN15, SNF8, SSA1, SSB2, SWD3, TAF5, TEF4, THP2, TIF4631, TOM1, TOP2, UBC, UBP3, ULP2, UTP5, VPS52,
YCK2, YGL039W
